Cell type: Stem cell, Duodenum, Small bowel adenocarcinoma (SBA)
Species: Homo sapiens
Database: CellMarker 2.0
Cell Ontology: CL:0000034
Papers: DNA Sequencing of Small Bowel Adenocarcinomas Identifies Targetable Recurrent Mutations in the ERBB2 Signaling Pathway. Clinical cancer research : an official journal of the American Association for 2019 (PMID 30352910)
Tissue: Duodenum
Condition: Small bowel adenocarcinoma (SBA)

Marker genes (3):
- BMI1 (BMI1 proto-oncogene, polycomb ring finger): experiment (PMID 30352910)
- HOPX (HOP homeobox): experiment (PMID 30352910)
- LGR5 (leucine rich repeat containing G protein-coupled receptor 5): experiment (PMID 30352910)
